MFSD14A (Homo sapiens): relations recorded in MSigDB transcription factor motif sets

MFSD14A has its expression controlled by HNF1A; LEF1.